# positive regulation of flagellated sperm motility

Organism: Danio rerio
Source: Gene Ontology annotations
Aspect: biological process
Evidence codes: IBA biological aspect of ancestor

Any process that activates or increases the frequency, rate or extent of flagellated sperm motility.

Genes annotated directly (1):
- tacr2 (tachykinin receptor 2): involved in, IBA

Identifier: GO:1902093
Parent terms: is a positive regulation of cilium movement; is a regulation of flagellated sperm motility; is a positive regulation of cilium-dependent cell motility; is a positive regulation of reproductive process
Regulates: positively regulates flagellated sperm motility
